exocyst
Homo sapiens, miEAA, miRPathDB GO Cellular component mature

microRNAs (3):
hsa-miR-548as-3p, hsa-miR-3074-5p, hsa-miR-615-3p
